Organism: Caenorhabditis elegans
Source: WormEnrichr library Coexpression Predicted GO Biological Process 2018
Set type: genes predicted for the term from their co-expression with genes already linked to it

Genes (200):
aat-5, abts-3, ace-1, ace-2, acr-8, acy-1, acy-3, aex-3, apa-2, atgp-1, avr-14, B0198.3, bar-1, blmp-1, bug-1, C24A8.6, camt-1, cca-1, ccb-1, cccp-1, cdk-14, cdka-1, ceh-18, cfi-1, che-12,
che-3, ckr-2, clip-1, cpna-5, cst-2, daf-12, daf-5, deb-1, dep-1, dgk-1, dlk-1, dop-5, dre-1, dyc-1, dyn-1, dys-1, eff-1, egl-10, egl-13, egl-15, egl-19, egl-2, egl-44, egl-8, eps-8,
exc-5, exc-7, F10E7.9, F21D12.3, F43B10.1, feh-1, frm-3, fut-8, gap-1, gar-2, gar-3, gbb-1, gbb-2, gid-2, gon-1, gpa-7, gpcp-1, grh-1, grk-2, hda-4, hif-1, hlb-1, hlh-30, ida-1, ist-1,
jac-1, jnk-1, jph-1, K09E9.4, kcc-2, kin-1, kin-2, kin-20, kin-29, kin-36, klc-2, klu-1, lad-2, lat-2, let-756, lgc-39, lgc-50, lin-14, lin-18, lin-2, lin-59, madd-2, madd-4, madf-9, mapk-15,
marc-5, mca-2, mec-1, mef-2, mgl-2, mlk-1, mrp-1, nca-2, ncr-1, ncx-4, nep-2, nhl-1, nlg-1, nlp-14, olrn-1, pat-12, pat-2, pde-1, pde-3, pde-4, pde-6, pdfr-1, plc-1, plx-2, pry-1,
ptl-1, ptp-3, qui-1, rbc-1, rbf-1, rei-2, rig-6, rpm-1, rrc-1, sad-1, saeg-1, sem-4, set-30, shn-1, slo-1, slo-2, slt-1, sma-9, snf-11, sng-1, soc-2, sol-1, stn-1, sup-12, sup-37,
svh-5, syd-1, syg-1, tag-180, tag-343, tax-6, tbc-16, tmc-1, tom-1, tpa-1, trk-1, trp-2, tub-2, twk-17, twk-39, twk-8, uig-1, unc-10, unc-103, unc-104, unc-105, unc-13, unc-14, unc-18, unc-2,
unc-31, unc-36, unc-41, unc-43, unc-44, unc-49, unc-53, unc-58, unc-64, unc-68, unc-7, unc-70, unc-73, unc-77, unc-79, unc-80, unc-82, unc-83, unc-9, unc-96, vab-19, zag-1, ZC190.4, zfh-2, zoo-1

Set: gamma-aminobutyric acid receptor clustering (GO:0097112)
